Organism: Homo sapiens
Source: DisGeNET, all sources
Class: Disease or Syndrome

Score 0.3 or more (18):
AMH, AMHR2, BMPR1A, EMX2, ESR1, HOXA10, HOXA11, HOXA13, IGF1, LHX1, LIF, MSX2, PAX2, TIMP1, WNT5A, WNT7A, TP63, WNT4

Disease: Female Urogenital Diseases
UMLS: C1720887
